Organism: Homo sapiens
Source: DisGeNET, all sources
Class: Disease or Syndrome

Score 0.1 to 0.3 (4):
ZNF469, CHST6, KERA, CHRDL1

Score below 0.1, mostly text-mined (2):
COL5A1 SFTPA1

Disease: Corneal thinning
UMLS: C1096274
